Organism: Homo sapiens
Source: Enrichr library Virus-Host PPI P-HIPSTer 2020
Set type: human proteins that interact, or are predicted to interact, with a virus or viral protein
Resource: http://phipster.org/

Genes (14):
RBL1, SMC1B, POLR2J2, RB1, SQSTM1, RBL2, PTK2B, PTK2, POLR2B, RAD23B, POLR3A, POLR2J, SYNC, POLR3H

Gene list: Cowpox virus CPXV109 protein (gene: CPXV109 CDS)
